Organism: Macaca mulatta
Source: Gene Ontology annotations
Aspect: biological process
Evidence codes: IEA electronic annotation

Genes annotated directly: involved in, IEA (6):
CENPE, ESPL1, PLK1, SKA1, TTK, WAPL

Further genes annotated to more specific terms (228):
A0A1D5QK65 A0A1D5RJ78 A0A5F8A6J7 AAAS ABRAXAS1 ABRAXAS2 AKAP8 AKAP8L ANKLE1 ANKLE2 ANKRD53 ARHGEF10 ASZ1 ATM AURKA AURKB BAG6 BECN1 BOD1 BRCA2 BRDT BRIP1 BRME1 BROX C1H1orf146
C7H14orf39 CCDC61 CCDC66 CCDC86 CCNB1 CCNB1IP1 CDC23 CDCA8 CDT1 CENPA CENPC CENPI CENPS CENPX CEP192 CHAMP1 CHEK2 CHMP1B CHMP2A CHMP2B CHMP3 CHMP4A CHMP4B CHMP4C CHMP5
CHMP6 CHMP7 CLASP1 CLASP2 CNTD1 CTDP1 CUL3 DCTN2 DDB1 DIS3L2 DNMT3L EME1 EME2 EML3 EML4 EPS8 ERCC4 FANCM FARSA FBXO47 FIGNL1 FIRRM FOXJ3 GOLGA2 GSK3B
H3-3B H3Y1 HORMAD1 HORMAD2 HSF2BP HSF5 IHO1 INCENP ING2 INO80 KANSL1 KANSL3 KASH5 KATNB1 KCTD19 KIF11 KIF14 KIF18A KIF18B KIF22 KIF23 KIF2A KIF2C KIF3B KIF4A
KIF4B KIFC1 KLHDC8B KNL1 KNSTRN KNTC1 KPNB1 LOC703593 LOC716070 LSM14A M1AP MAD1L1 MAEL MAJIN MAP9 MAPRE1 MARF1 MEI1 MEI4 MEIOB MEIOC MIS12 MISP MND1 MSH4
MSH5 MUS81 MZT1 NCAPD2 NCAPD3 NCAPG NCAPG2 NCAPH NCAPH2 NDC80 NDE1 NDEL1 NIPBL NSL1 NUDC NUF2 NUP62 NUSAP1 ORC4 PHF13 PIBF1 PRC1 PRICKLE1 PSMC3IP PSRC1
PTTG1 RAB11A RAB24 RACGAP1 RAD51 RAD51C RAD54B RAD54L RANGRF RBM46 REEP4 RHOA RMI1 RNF212 RNF212B RPL10L RRS1 SGO1 SGO2 SHCBP1L SHOC1 SIRT7 SKA2 SKA3 SLC25A31
SLX4 SMC1A SMC2 SMC3 SMC4 SNTB2 SOX7 SPAG5 SPAST SPATA22 SPDL1 SPICE1 SPIRE1 SPIRE2 SPO11 STAG1 STAG2 SUN1 SWSAP1 SYCE1 SYCE1L SYCE3 SYCP1 TAF1L TDRD9
TDRKH TERB1 TERB2 TESMIN TEX11 TEX12 TEX14 TEX15 TM9SF1 TOP2A TOP2B TPX2 TRIP13 TTN TUBG2 UBE2S UBR2 UHRF1 USP16 VPS4A VPS4B WASHC5 WEE2 WRAP73 ZNF207
ZNF541 ZW10 ZWINT

GO term: nuclear division
The division of a cell nucleus into two nuclei, with DNA and other nuclear contents distributed between the daughter nuclei.
Identifier: GO:0000280
Parent terms: is a organelle fission
Child terms with annotated genes: meiotic nuclear division (106); mitotic nuclear division (137)
